Organism: Homo sapiens
Source: GenCC gene-disease validity submissions

Genes (1):
- NMNAT2 (nicotinamide nucleotide adenylyltransferase 2): moderate (autosomal recessive, PanelApp Australia) PMID:20126265 PMID:25271157

Disease: developmental defect during embryogenesis
Identifier: MONDO:0019755
